BL1881 (NIPBL)
Homo sapiens, Harmonizome dataset NURSA Protein Complexes

Set type: protein complex
Association: protein-protein complex associations by identification of protein in complex recovered using IP-MS
Measurement: protein complex by immuno-precipitation followed by mass spectrometry

Genes (44):
ACTL6A, ARHGAP1, CSTA, DDX17, DDX39A, DDX5, DSG1, EEF1A2, EIF4A2, EIF4A3, GTF2I, HCFC1, HLTF, HNRNPM, HSP90AA1, HSPA1B, HSPA2, HSPA5, HSPA6, HSPA8, JUP, KDM1A, KIF11, MAD1L1, PARP1,
PCBP2, PKP1, PTBP1, RBBP7, RFC5, RUVBL1, RUVBL2, TOP2A, TRIP13, TUBA1C, TUBA3E, TUBAL3, TUBB, TUBB2A, TUBB4B, TUBB6, TUBB7P, UBQLN1, XPO4
